negative regulation of blood coagulation
Homo sapiens, Harmonizome dataset GO Biological Process Annotations 2025

Any process that stops, prevents, or reduces the frequency, rate or extent of blood coagulation. (Gene Ontology, GO_0030195)

Link: http://amigo.geneontology.org/amigo/term/GO:0030195
Set type: biological process
Association: gene-biological process associations from curated gene annotations
Measurement: association by literature curation

Genes (32):
EDN1 TFPI FGB PLG APOH KRT1 PDGFB FGG NANOS3 SERPINB2 PF4 FGA PDGFRA APOE PDGFA GP1BA SERPINF2 PROC THBD SERPINE1 C1QTNF1 ZNF160 KNG1 TTF2 PLAT
ADTRP CPB2 F12 SERPINE2 PLAU VTN KLKB1
